Organism: Homo sapiens
Source: miEAA, NPInter mature

microRNAs (10):
hsa-miR-5195-3p, hsa-miR-1197, hsa-miR-711, hsa-miR-1286, hsa-miR-940, hsa-miR-129-5p, hsa-miR-145-3p, hsa-miR-3065-3p, hsa-miR-494-3p, hsa-miR-1915-3p

microRNA set: SPIRE2
